RAI14
Homo sapiens, miEAA, NPInter mature

microRNAs (81):
- hsa-miR-1200
- hsa-miR-1294
- hsa-miR-1304-5p
- hsa-miR-130a-3p
- hsa-miR-130b-3p
- hsa-miR-143-3p
- hsa-miR-144-3p
- hsa-miR-153-3p
- hsa-miR-16-1-3p
- hsa-miR-17-3p
- hsa-miR-1827
- hsa-miR-199a-3p
- hsa-miR-199b-3p
- hsa-miR-214-3p
- hsa-miR-301a-3p
- hsa-miR-301b-3p
- hsa-miR-302a-3p
- hsa-miR-3065-3p
- hsa-miR-3074-3p
- hsa-miR-30a-3p
- hsa-miR-30b-3p
- hsa-miR-30c-1-3p
- hsa-miR-30d-3p
- hsa-miR-30e-3p
- hsa-miR-31-3p
- hsa-miR-3152-3p
- hsa-miR-3167
- hsa-miR-3180-3p
- hsa-miR-32-3p
- hsa-miR-320b
- hsa-miR-320c
- hsa-miR-320d
- hsa-miR-330-3p
- hsa-miR-339-3p
- hsa-miR-33a-3p
- hsa-miR-33b-3p
- hsa-miR-3666
- hsa-miR-377-3p
- hsa-miR-421
- hsa-miR-4282
- hsa-miR-4295
- hsa-miR-4316
- hsa-miR-4320
- hsa-miR-4429
- hsa-miR-448
- hsa-miR-450b-3p
- hsa-miR-454-3p
- hsa-miR-490-3p
- hsa-miR-494-3p
- hsa-miR-497-3p
- hsa-miR-501-3p
- hsa-miR-502-3p
- hsa-miR-504-5p
- hsa-miR-505-3p
- hsa-miR-507
- hsa-miR-509-3p
- hsa-miR-519a-3p
- hsa-miR-519b-3p
- hsa-miR-519c-3p
- hsa-miR-545-3p
- hsa-miR-548a-5p
- hsa-miR-548b-3p
- hsa-miR-548c-3p
- hsa-miR-548d-3p
- hsa-miR-548h-5p
- hsa-miR-548i
- hsa-miR-548j-5p
- hsa-miR-548w
- hsa-miR-556-3p
- hsa-miR-557
- hsa-miR-559
- hsa-miR-623
- hsa-miR-647
- hsa-miR-649
- hsa-miR-650
- hsa-miR-653-5p
- hsa-miR-658
- hsa-miR-761
- hsa-miR-767-3p
- hsa-miR-769-3p
- hsa-miR-876-3p
